# protein-DNA complex

Organism: Sus scrofa
Source: Gene Ontology annotations
Aspect: cellular component
Evidence codes: IEA electronic annotation; ISS sequence or structural similarity

A macromolecular complex containing both protein and DNA molecules.

Genes annotated directly (1):
- MYOG (myogenin): part of, ISS

Genes annotated directly: part of, IEA (30):
- XRCC5 (X-ray repair cross complementing 5)
- GTF2B (general transcription factor IIB)
- TREX1 (three prime repair exonuclease 1)
- NFYA (nuclear transcription factor Y subunit alpha)
- XRCC6 (X-ray repair cross complementing 6)
- NPM1 (nucleophosmin 1)
- NFE2L2 (NFE2 like bZIP transcription factor 2)
- HMGA2 (high mobility group AT-hook 2)
- GATA1 (GATA binding protein 1)
- NUPR1 (nuclear protein 1, transcriptional regulator)
- ZBTB17 (zinc finger and BTB domain containing 17)
- NFYB (nuclear transcription factor Y subunit beta)
- ATF6B (activating transcription factor 6 beta)
- TBX5 (T-box transcription factor 5)
- KCNIP3 (potassium voltage-gated channel interacting protein 3)
- NKX2-5 (NK2 homeobox 5)
- PARP1 (poly(ADP-ribose) polymerase 1)
- CTNNB1 (catenin beta 1)
- SUZ12 (SUZ12 polycomb repressive complex 2 subunit)
- TEAD4 (TEA domain transcription factor 4)
- HOXA11 (homeobox A11)
- LEF1 (lymphoid enhancer binding factor 1)
- HESX1 (HESX homeobox 1)
- ST18 (ST18 C2H2C-type zinc finger transcription factor)
- JUP (junction plakoglobin)
- SOX12 (SRY-box transcription factor 12)
- NFE2 (nuclear factor, erythroid 2)
- TCF7L2 (transcription factor 7 like 2)
- PRKDC (protein kinase, DNA-activated, catalytic subunit)
- HHEX (hematopoietically expressed homeobox)

Further genes annotated to more specific terms (138):
GLYR1, YEATS4, A0A8W4FKF4, SHPRH, MACROH2A1, H2AC1, H2AC18, H1-6, A0A8W4FFW1, ACTL6A, MORF4L2, POLA2, POLD4, ACD, A0A287BKF7, H2AZ1, MEAF6, HELB, H2BC21, TNP1, H2BC11, A0A8W4F948, GTF2H3, A0A8W4FQI9, H2BC18,
H1-10, CDC45, BRF1, H2AC4, H2BC8, SLC5A8, RPA2, TERF2IP, PRIM1, PRM1, H2AJ, KAT5, ORC3, A0A8W4FCQ5, HP1BP3, P62802, TAF10, POLR2M, H2AC7, A0A8W4FM65, CTC1, GINS4, KAT6B, H3C14, H2AC12,
GINS1, SLF1, PRPF19, MCM7, H2BC5, RPRD1A, NEFH, MBTD1, TERF1, H2BL1, A0A287A1S9, EPC2, SMARCAL1, TNP2, EP400, H2AC14, RECQL5, LOC100155267, TWNK, H3C4, MACROH2A2, H2AC21, F2Z5K9, RPA1, MRGBP,
GINS3, GTF2A1, A0A4X1U928, TERB1, H2AX, H2AZ2, H2AC6, H2BK1, TINF2, ERCC3, ACTB, TEN1, H2AC20, A0A287B5T7, RPRD2, H1-8, CENPA, KDM1B, H1-3, RAG1, IRF4, GINS2, SPHK2, ING3, MCM5,
BRF2, STN1, MCM3, RPA3, H2AL1Q, KAT6A, H2BC26, H2AC25, H2BC1, H2AB2, A0A5G2RG11, TONSL, H2BC2, RPAP2, WDR18, BCAS2, A0A5G2R2P2, A0A287A7T3, TERF2, RAG2, MPHOSPH8, LOC100624295, F2Z581, POLD1, H1-0,
POT1, A0A8W4FA99, H3-3A, DONSON, BRD8, POLA1, POLD3, DMAP1, PRIM2, POLD2, XPA, VPS72, RPRD1B

Identifier: GO:0032993
Synonyms: DNA-protein complex
Parent terms: is a protein-containing complex
Child terms with annotated genes: telomere cap complex (10); nucleosome (84); replisome (19); DNA replication preinitiation complex (10); pre-replicative complex (2); DNA recombinase complex (2); transcription preinitiation complex (12)
